Organism: Dictyostelium discoideum
Source: Gene Ontology annotations
Aspect: biological process
Evidence codes: IBA biological aspect of ancestor; ISS sequence or structural similarity

Genes annotated directly (1):
- dtymk (dTMP kinase): acts upstream of or within, ISS | involved in, IBA

GO term: dUDP biosynthetic process
The chemical reactions and pathways resulting in the formation of dUDP, deoxyuridine diphosphate (2'-deoxy-5'-uridylyl phosphate).
Identifier: GO:0006227
Synonyms: dUDP anabolism; dUDP biosynthesis; dUDP formation; dUDP synthesis
Parent terms: is a deoxyribonucleoside diphosphate biosynthetic process; is a pyrimidine deoxyribonucleoside diphosphate biosynthetic process; is a pyrimidine deoxyribonucleotide biosynthetic process; is a dUDP metabolic process
